Organism: Mus musculus
Source: DIANA-TarBase v9

Targets supported by HITS-CLIP (1):
Tmem248

microRNA: mmu-miR-341-5p
